# blastocyst development

Organism: Rattus norvegicus
Source: Gene Ontology annotations
Aspect: biological process
Evidence codes: IEA electronic annotation; ISO sequence orthology; ISS sequence or structural similarity

The process whose specific outcome is the progression of the blastocyst over time, from its formation to the mature structure. The mammalian blastocyst is a hollow ball of cells containing two cell types, the inner cell mass and the trophectoderm. The blastula follows the morula and precedes the gastrula in the developmental sequence.

Genes annotated directly (6):
- Gdf9 (growth differentiation factor 9): involved in, ISO
- Hand1 (heart and neural crest derivatives expressed 1): involved in, IEA; ISO
- Hormad1 (HORMA domain containing 1): involved in, ISS; IEA; ISO
- Nasp (nuclear autoantigenic sperm protein): involved in, ISS; ISO
- Npm2 (nucleophosmin/nucleoplasmin 2): involved in, ISO
- Pou5f1 (POU class 5 homeobox 1): involved in, ISO

Genes annotated directly: acts upstream of or within, ISO (29):
Bnip2 Capn2 Cdk11b Cdk11bl1 Cdx2 Dad1 Dmbt1 Elf3 Emg1 Eomes Etv2 G2e3 Hnf1a Kpna7 Med21 N4bp2l2 Nek2 Nlrp9 Ppp1cc Psmc3 Psmc4 Smarcb1 Specc1 Spic Tgfbr1
Tgfbr3 Thoc2 Thoc5 Xab2

Further genes annotated to more specific terms (113):
- Esrrb (estrogen-related receptor beta)
- Gins4 (GINS complex subunit 4)
- Phf6 (PHD finger protein 6)
- Suv39h1 (SUV39H1 histone lysine methyltransferase)
- Ncapg2 (non-SMC condensin II complex, subunit G2)
- Hopx (HOP homeobox)
- Hs3st6 (heparan sulfate-glucosamine 3-sulfotransferase 6)
- Ndufa2 (NADH:ubiquinone oxidoreductase subunit A2)
- Palb2 (partner and localizer of BRCA2)
- Cmtm3 (CKLF-like MARVEL transmembrane domain containing 3)
- Bcor (BCL6 co-repressor)
- Mfn2 (mitofusin 2)
- Lats2 (large tumor suppressor kinase 2)
- Zfp830 (zinc finger protein 830)
- Supt6h (SPT6 homolog, histone chaperone and transcription elongation factor)
- Coprs (coordinator of PRMT5 and differentiation stimulator)
- Fbll1 (fibrillarin like rRNA 2'-O-methyltransferase 1)
- Asf1b (anti-silencing function 1B histone chaperone)
- Smim14 (small integral membrane protein 14)
- Ankrd7 (ankyrin repeat domain 7)
- Brca2 (BRCA2, DNA repair associated)
- Cdh1 (cadherin 1)
- Tm4sf1 (transmembrane 4 L six family member 1)
- Bysl (bystin-like)
- Rbbp8 (RB binding protein 8, endonuclease)
- Matr3 (matrin 3)
- Rpl7l1 (ribosomal protein L7-like 1)
- Pnldc1 (PARN like ribonuclease domain containing exonuclease 1)
- Ppp4r4 (protein phosphatase 4, regulatory subunit 4)
- Brd4 (bromodomain containing 4)
- Tbl1xr1 (TBL1X/Y related 1)
- Pemt (phosphatidylethanolamine N-methyltransferase)
- Pelo (pelota mRNA surveillance and ribosome rescue factor)
- Prpf19 (pre-mRNA processing factor 19)
- Zfp14 (ZFP14 zinc finger protein)
- Zpr1 (ZPR1 zinc finger)
- Gins1 (GINS complex subunit 1)
- Nbn (nibrin)
- Grn (granulin precursor)
- Cnot2 (CCR4-NOT transcription complex, subunit 2)
- Zp3 (zona pellucida glycoprotein 3)
- Ctr9 (CTR9 component of Paf1/RNA polymerase II complex)
- Dicer1 (dicer 1 ribonuclease III)
- Furin (furin (paired basic amino acid cleaving enzyme))
- Nr5a2 (nuclear receptor subfamily 5, group A, member 2)
- Tjp1 (tight junction protein 1)
- Sox17 (SRY-box transcription factor 17)
- Rtn4 (reticulon 4)
- Ubtfl1 (upstream binding transcription factor like 1)
- Sf3b6 (splicing factor 3B, subunit 6)
- Sbds (Sbds, ribosome maturation factor)
- Ube2a (ubiquitin-conjugating enzyme E2A)
- Acvr1c (activin A receptor type 1C)
- Cops2 (COP9 signalosome subunit 2)
- Taf8 (TATA-box binding protein associated factor 8)
- Rrp7a (ribosomal RNA processing 7 homolog A)
- Chek1 (checkpoint kinase 1)
- Kdm4c (lysine demethylase 4C)
- Arhgdig (Rho GDP dissociation inhibitor gamma)
- St8sia6 (ST8 alpha-N-acetyl-neuraminide alpha-2,8-sialyltransferase 6)
- Ada (adenosine deaminase)
- Prss29 (serine protease 29)
- Stmn3 (stathmin 3)
- Setdb1 (SET domain bifurcated histone lysine methyltransferase 1)
- Nop2 (NOP2 nucleolar protein)
- Skil (SKI-like proto-oncogene)
- Pbrm1 (polybromo 1)
- Suds3 (SIN3A corepressor complex component SDS3)
- Ints1 (integrator complex subunit 1)
- Sp1 (Sp1 transcription factor)
- Sf3b1 (splicing factor 3b, subunit 1)
- Cnot3 (CCR4-NOT transcription complex, subunit 3)
- Rbm46 (RNA binding motif protein 46)
- Zbed6 (zinc finger, BED-type containing 6)
- Prdm14 (PR/SET domain 14)
- Lats1 (large tumor suppressor kinase 1)
- Tead4 (TEA domain transcription factor 4)
- Slc25a34 (solute carrier family 25, member 34)
- Foxd3 (forkhead box D3)
- Rtf1 (Rtf1, Paf1/RNA polymerase II complex component, homolog (S. cerevisiae))
- Prickle2 (prickle planar cell polarity protein 2)
- Hcfc1 (host cell factor C1)
- Rad51b (RAD51 paralog B)
- Matr3-ps2 (matrin 3, pseudogene 2)
- Cnot1 (CCR4-NOT transcription complex, subunit 1)
- Cited2 (Cbp/p300 interacting transactivator with ED-rich tail 2)
- Sp3 (Sp3 transcription factor)
- Ccnb1ip1 (cyclin B1 interacting protein 1)
- Slc35e2b (solute carrier family 35, member E2B)
- Actl6a (actin-like 6A)
- Txnrd3 (thioredoxin reductase 3)
- Srf (serum response factor)
- Wdr74 (WD repeat domain 74)
- Cul3 (cullin 3)
- Hnf1b (HNF1 homeobox B)
- Sall4 (spalt-like transcription factor 4)
- Junb (JunB proto-oncogene, AP-1 transcription factor subunit)
- Plpp4 (phospholipid phosphatase 4)
- Mfng (MFNG O-fucosylpeptide 3-beta-N-acetylglucosaminyltransferase)
- Necab1 (N-terminal EF-hand calcium binding protein 1)
- Uspl1 (ubiquitin specific peptidase like 1)
- Tet1 (tet methylcytosine dioxygenase 1)
- Gabpa (GA binding protein transcription factor subunit alpha)
- Mxi1 (MAX interactor 1, dimerization protein)
- Akap3 (A-kinase anchoring protein 3)
- Tfap2c (transcription factor AP-2 gamma)
- Lpar6 (lysophosphatidic acid receptor 6)
- Ccdc62 (coiled-coil domain containing 62)
- Smarca4 (SWI/SNF related BAF chromatin remodeling complex subunit ATPase 4)
- Nodal (nodal growth differentiation factor)
- Ptpn18 (protein tyrosine phosphatase, non-receptor type 18)
- Ndel1 (nudE neurodevelopment protein 1-like 1)
- Nle1 (notchless homolog 1)

Identifier: GO:0001824
Parent terms: is a animal gross anatomical part developmental process; part of in utero embryonic development
Child terms with annotated genes: blastocyst formation (60); blastocyst growth (29); blastocyst hatching (35)
